Organism: Caenorhabditis elegans
Source: WormEnrichr library GO Biological Process GeneRIF
Set type: genes linked to the term through PubMed papers that mention both

Genes (35):
acr-7, age-1, bath-42, calu-1, ceh-19, ceh-28, csk-1, daf-2, frh-1, gon-14, gpa-12, hid-1, hlh-6, ins-1, isp-1, kin-10, klf-3, nep-1, nfi-1, nnt-1, pgp-5, rho-1, ric-3, sbp-1, sbt-1,
sek-1, ser-2, ser-7, shn-1, skn-1, sup-37, tyra-2, unc-13, unc-73, vav-1

Gene list: pharyngeal pumping (GO:0043050)
